Organism: Homo sapiens
Source: Enrichr library ARCHS4 TFs Coexp
Set type: genes whose expression correlates most with the named gene across public RNA-seq samples
Resource: http://amp.pharm.mssm.edu/archs4

Genes (299):
AAK1, ACAP2, ACVR2B, ADAM10, ADAM32, ADD3, AFF1, AFF4, AHCTF1, AHNAK, AKAP13, ANKHD1, ANKRD17, ANKRD44, AP000769.1, ARAP2, ARFGEF1, ARFGEF2, ARHGEF12, ARID1A, ARID1B, ARL17A, ARPP21, ASH1L, ASXL2,
ATAD2B, ATG2B, ATM, ATP11B, ATXN7, B4GALNT2, BCL2, BDP1, BIRC6, BLOC1S6, BLTP1, BPTF, BRAF, BRWD1, BRWD3, BTAF1, C2CD5, CCDC14, CDK12, CEP192, CEP350, CFLAR, CHD1, CHD2, CHD8,
CLASP1, CNOT1, CPLANE1, CREBBP, CYLD, DDHD1, DDX17, DDX3X, DDX6, DENND4A, DENND4C, DICER1, DMXL1, DNAJC13, DNHD1, DOCK10, DOCK11, DOCK2, DOCK8, DOP1A, DST, DYRK1A, DYRK2, ELK4, EP300,
EPG5, EPS15, ERBIN, ERN1, ETS1, FAM241A, FLRT3, FNBP4, FRK, FSIP2, GATAD2B, GOLGA2P2Y, GPATCH2L, GPATCH8, GVINP1, HAPSTR1, HDAC1P2, HECTD1, HECTD4, HELB, HERC1, HIPK1, HIVEP1, HIVEP2, HSBP1,
HTT, HUWE1, INPP4B, ITGA4, ITK, ITPR2, JMJD1C, KANSL1, KAT6A, KATNAL2, KDM2A, KDM3A, KDM4C, KDM6A, KDM7A, KIAA1328, KLF12, KMT2A, KMT2C, KMT2D, KMT2E, LMTK2, LNPEP, LPP, LRBA,
LRRC37A15P, LRRC37A2, LYST, MACF1, MAP2K6, MAP3K1, MAP3K2, MARF1, MBD5, MBNL1, MCTP2, MDM4, MED13, MED13L, MGA, MKLN1, MON2, MORC3, MRPL37P1, MTRNR2L1, MTRNR2L10, MTRNR2L12, MTRNR2L6, MTRNR2L8, MYCBP2,
MYO9A, MYSM1, N4BP2L2, NBPF19, NCOA2, NFAT5, NFATC3, NIPBL, NOTCH2NLA, NPIPB5, NR2C2, NSD1, NSD3, NUFIP2, NUP153, OGT, PAICSP4, PARP8, PBRM1, PCF11, PCNX1, PDS5A, PHC3, PHF3, PIK3C2A,
PIK3C3, PIK3R1, PIKFYVE, POT1, PRDM2, PRKCH, PRR14L, PSME4, PTAR1, PTBP3, PTPRC, RABGAP1L, RALGAPA1, RALGAPA2, RALGAPB, RANBP2, RASGRP1, RBL2, RBM17P2, RBM17P3, RBM33, RBM39, RELCH, RESF1, REV3L,
RICTOR, RLIM, RNF169, ROCK1, RORA, RP11-12A20.4, RP11-274B21.1, RP11-686D22.10, RPAP2, RREB1, SCAF11, SCAF8, SETD2, SETD5, SETX, SF3B1, SFT2D2, SHPRH, SLFN12L, SLFN5, SLMAP, SMAD2, SMARCA2, SMCHD1, SMG1P1,
SMG1P2, SMG1P3, SNRPGP14, SORL1, SOS1, SOS2, SP1, SP3, SPAG9, SPEN, SPG11, SRCAP, SRRM2, SSH2, STK4, STRN, SULT1B1, SYNE1, SYNE2, SYNE3, SZT2, TAOK1, TASOR2, TCF20, TET2,
TET3, THSD7A, TIGD1, TLK2, TMEM131L, TMEM14EP, TNKS2, TPR, TRAPPC10, TRBV5-1, TRIP12, TRPM7, TRRAP, TUT7, UBN2, UBR2, UBR4, UBR5, UNC79, USF3, USP15, USP24, USP32, USP34, UTRN,
VCPIP1, VPS13A, VPS13B, VPS13C, VPS13D, WASH5P, WDFY3, WDR26, WNK1, XRN1, YAF2, YLPM1, YTHDC2, ZBED6, ZBTB37, ZC3H11A, ZNF407, ZNF460, ZNF484, ZNF519, ZNF609, ZNF655, ZRANB1, ZZEF1

Gene set: HELZ human tf ARCHS4 coexpression
